NKX2-8 (NK2 homeobox 8)
Homo sapiens, ChEA3 tissue library, circulatory

Content: genes co-expressed with the factor in samples of this tissue

Co-expressed genes (300):
IGHV4-61, OR56A7P, EIF5P2, UBL5P1, GAPDHP53, GOLGA6L16P, RP11-347H15.6, TAAR4P, AC008984.5, OR7E156P, TRMT112P4, ENPP7P13, OR5D3, IGHV3-20, AC009965.1, RP11-797H7.6, IGHV4-55, RP11-386B1.1, RP11-235D19.2, AP006288.1, GU182351.6, MTCO1P43, RP3-406C18.1, TRAV28, RP11-646J21.7,
RP11-795A2.3, SLC22A6, CTD-3093B17.2, KRTAP10-13P, WASF5P, RP3-425C14.7, SNRPGP11, ANKRD66, RP11-813B8.1, FAM197Y1P, IGLV3-24, MRPL57P1, PHKG1P4, ELOCP11, ELOCP16, OR51A1P, RP11-160K17.1, RP11-407N17.2, TRDV2, IGLV10-54, CTD-2007N20.1, TRBV2, IGHV3-47, CABP2, RP11-561N12.8,
FAM166AP9, NEFMP1, IGHD3-9, MTCO1P9, MTND4P1, FABP5P14, RP11-483E23.2, TSPY2, IGLV7-46, CETN1, RP4-808O4.2, IGLV4-60, REG1CP, AC009299.4, HNRNPDP2, AC006022.4, RP11-316E14.2, AC000111.5, SALL1P1, OR2A15P, NDUFA5P10, CTD-3020H12.3, PRR20FP, RP11-1292F20.1, RP11-165D20.1,
RP11-19P22.3, RP11-296L20.1, RP11-441G8.1, RP11-529I21.2, TSPY14P, TSPY25P, RP11-707M1.9, AC011155.1, MTND4P14, RP11-252C24.2, RFPL4AP3, RP11-698E18.1, IGFN1, PHB1P17, RP4-569D19.5, GU182351.10, OR3B1P, RP11-536P16.3, RP11-812E19.9, SLC5A4P1, IGHV3-7, MTND4P5, TPRX2, SERPINA13P, KRTAP10-9,
CNGA2, IGLV1-40, RP11-12D5.4, AC092580.2, MUC4, RP11-756D7.1, TPH1, RP11-358N4.3, Z95114.7, OR11L1, CROCC2, ADAM6, OR4H6P, PDE11A, MTATP6P20, CTD-2165H16.3, MTCYBP13, HEPACAM, PDHA1P1, RP11-345F18.1, RP5-892G5.2, NDUFS5P1, IGHV3-11, RP4-725K1.1, OR6N1,
CACNA1D, IGLJ3, GOLGA2P6, SPG7, WASF1P1, BX072566.1, KIR2DS2, MUC3A, IGLV3-19, ZAN, RPSAP48, RP11-44M6.3, FAM184B, DPPA4, IGKV1-6, CTD-2324A24.2, PTH2, OR2M3, OR8U3, FAABTP, OR52P2P, IGLV2-14, HHLA1, OR2L9P, ADAM3B,
MTCO2P8, IGKV1-16, HMGB3P2, DOCK7, MSX1, OR6R1P, HNRNPH3P1, PARD6B, IGLV1-47, HCFC2P1, MGAT4EP, IGHV3-33, RP11-128B16.5, CH17-224D4.2, LINC02694, OR9Q2, HIGD1C, RRP15, OTX2, RNF168, DNASE1, CTD-2613O8.1, RP3-340H11.2, TRBV18, CTD-2083E4.5,
ACTR3BP2, PRR30, HSPA4, SRSF6, PPARA, CRHR2, IFNK, MTCO3P40, STUM, GK2, RP11-96J19.4, MTCO1P20, TXNP7, SERBP1P2, IGKV1D-37, NDUFV3, C1QTNF9, RP11-347C12.9, EVX1, IGHV3-62, DNAJB8, IGKV2-24, IGHA1, CDY18P, MTCO2P21,
MUC5AC, PCNPP2, DLGAP3, OPRPN, CTD-2014N11.3, FAM169BP, MTND5P31, ZC3H8, IGLV2-8, PLCE1, AE000660.4, RP11-295P22.4, IGLC1, RP11-74D7.1, CEBPZOS, LCN8, MZB1, MTND2P14, NPAP1P6, IGHV3-13, CD47, RP11-72I2.1, LRAT, SPATA31E3P, AC069513.1,
IGLCOR22-2, DDX3P2, SLC22A8, AC079807.3, SLC25A37, ZNF26, RP11-365D9.1, RP4-682E18.1, LMOD3, IGHE, ZNF397, RP11-38O23.3, RP11-474L11.5, OR52S1P, OR2AI1P, SHANK1, RAD54L2, RP11-667K14.8, ACTL9, ONECUT1, ZNF317P1, BTBD9, AC063976.2, AC026150.6, AC079753.4,
OR10K1, RP11-305A4.5, DPPA3, GSG1L, SLC13A5, TLR7, PRAMEF20, RPL32P35, RP13-379L11.3, OR3A4P, NPAP1P4, AMELY, USP8, AC004022.8, CACNA1F, ANKRD60, RP11-342M3.2, RNF24, RPL35AP, CTC-470E21.1, KRT9, NEUROD2, MTND3P23, RP11-163O19.16, FABP7P2,
GMFB, CLIP1, GDPGP1, CABP1, AC092013.1, IGHG2, RP11-467I20.4, MAFF, RPL35AP3, PRR21, TMEM167AP1, SCGB3A2, RIPOR2, ASCL4, RP11-1394O16.1, MUC2, RP11-1396O13.1, AC114814.2, FBXL18, HPN, RP11-116B19.2, ASS1P7, OR51F2, IGKJ1, S1PR2
